# HMBOX1 (homeobox containing 1)

Organism: Homo sapiens
Source: ChEA3 tissue library, lymphatic
Content: genes co-expressed with the factor in samples of this tissue

Co-expressed genes (300):
SLC25A51, RP11-381O7.3, KCNJ13, RBBP4P2, CCDC200, PDPK2P, WHAMMP3, RP11-458D21.5, TANGO6, HAPSTR1, TAOK1, GANC, RP11-504P24.3, ANKRD20A5P, OR2C3, CCDC180, INSL6, POLR1HASP, ZNF765, LINC01347, SUGT1, FBXO24, MLYCD, RP11-574E24.3, GNRHR,
LINC00674, JRK, RP11-177B4.1, GPR79P, LRRC37BP1, RP11-236F9.2, SLC30A5, RPL23AP34, HLA-L, NUDT3, RP11-23J9.7, STRIP1, ST3GAL1P1, GPATCH2L, SCAMP1, PFN1P3, AF011889.5, SRP54-AS1, AC004381.8, RP11-50E11.2, PFN1P6, RP13-210D15.9, ADRB3, ROCK1, CCDC196,
STXBP5, OR5BK1P, RP11-407P15.1, RP11-74M13.5, PDPR, CC2D2B, PPP1R2, DET1, RP11-55J15.2, STXBP4, BMS1P4, RPL23AP87, PPP1R2P1, SLC68A1, TAF1, TPTE2P2, BP-2171C21.2, PDXDC2P, RP11-403I13.4, PKD1L3, BEND3P3, ERCC4, RP11-403I13.9, XX-FW81066F1.2, MATN1,
REP15, RP11-23J9.6, PDZK1P1, SEPTIN14P19, RP11-69H7.2, CCDC150P1, RP11-104G3.2, H3P4, CTD-2666L21.1, OR2A1, AC016582.2, MRPL35P3, XXBAC-BPG32J3.20, C16orf82, RP11-295P9.13, ULK4P2, INHCAP, PDPK1, AC093642.5, CH17-472G23.2, LINC00680, AC000095.12, ALX3, RP11-113D6.10, RP11-505K9.4,
ZNF322, ZFP90, RNY4P13, ADAM20P1, CREB1, RPS21P4, CST13P, RPL23AP1, RP11-1223D19.1, RP1-283E3.4, RP11-894J14.5, DCP1A, RP11-402G3.3, ZNF267, AC025263.3, PRSS51, RP11-231C14.6, EIF4ENIF1, AC010547.9, PARG, SMURF2P1, PARGP1, CSNK1G1, ABO, RP11-382B18.5,
RP11-262H14.11, TBC1D14, ABHD16A, TMEM191C, CXorf51B, RP11-244E17.1, TUBA3C, PTEN, AC007272.3, RP11-690I21.3, ZNF154, CR848007.2, AC009120.3, TRGV1, TSTD3P, RP13-33H18.1, RRN3P2, NBPF1, FER1L5, PRM2, ZNF518A, RP11-646I6.3, FDPSP7, EFR3B, CD99P1,
NKAPP1, YTHDF3, CSPG4P11, RP11-84A14.6, MICE, TAC4, RP5-937E21.8, TTBK2, RP11-343C2.7, RP11-307F22.2, ERVMER34-1, LINC03124, SDHAP1, DEFB109D, CATSPERZ, HCG27, SUGT1P3, ESRRAP2, GLUD1P2, ZRANB1, KIF27, ZNF785, MGAT2, ANKRD18CP, RP4-758J24.4,
RP11-756A22.7, LRRC7, AC108938.5, CSPG4P5, RP11-402G3.5, ZNF442, HSFY2, LASP1NB, PPP1R2B, RP11-697N18.3, TMC3, SYNJ2BP-COX16, PRB3, RP11-453E17.3, PSPC1P1, H2BC1, RP11-495P10.10, CYP4F25P, RP11-266K4.1, RAB28P5, SUGT1P2, USP3, RP11-249L12.1, RP11-574K11.31, TPTE,
NKX6-2, RP13-228J13.10, AC005779.2, RP3-511B24.5, RP11-6B6.3, AC007875.2, SLC71A3P, CCDC192, KIAA1614, ADAM7, PDXDC1, CASP8AP2, AP005242.1, RIC1, PFN1P4, VPS11, ZNF345, PTCHD3P1, TSSK1B, ATE1OSP, RPL23AP53, CROCCP3, TP53TG3D, ALG1L2, AC096579.13,
GBGT1, RP11-686G8.1, RP11-111F5.5, BMS1P21, CT83, ZBTB45P1, IFT70B, RP11-553K23.2, TRPC5OS, ZC3H10, NPPA, RP11-252A24.2, DEFB109A, GS1-259H13.13, ARMH4, RP11-1280N14.3, WASHC2EP, SERGEF, BMS1P7, HCG22, RP11-322N21.2, RP11-353N4.5, XX-CR54.1, MRPS31P4, IFT38,
AC010980.2, C3orf38, RP11-369J21.13, RP11-27I1.4, GTF2IP12, RP11-128B16.5, SUGT1P1, CH17-270A2.2, RP3-465N24.5, R3HDM2, SEC22B, ZNF761, GCSHP3, ZNF705EP, BRD3OS, BCLAF3, DUSP19, ZNF550, RP11-474N8.9, NR2E3, ZNF383, UBXN8, RP11-250H24.2, RP11-1023L17.1, RP11-550I24.3,
RP11-343C2.9, RFX4, INCA1, TUBA3E, DCAF8L2, C6orf47, RP1-172H20.4, RPSAP65, SMIM8, KDM4A, RP3-461F17.3, PKD2L2, CCDC197, GS1-600G8.4, CPT2, NUPR2, AC130709.1, DEFB109B, E2F4, ZC3H6, EAF1, RP11-755J8.1, UBE2Q2P1, ULK4, CTD-2547E10.6
